microRNA set: tolerance induction to lipopolysaccharide (GO:0072573)
Species: Mus musculus
Database: miEAA, GO Annotations indirect mature

microRNAs (5):
mmu-miR-873a-5p, mmu-miR-23a-3p, mmu-miR-29b-3p, mmu-miR-129-5p, mmu-miR-136-5p
